# ear development

Organism: Rattus norvegicus
Source: Gene Ontology annotations
Aspect: biological process
Evidence codes: IEA electronic annotation; ISO sequence orthology

The process whose specific outcome is the progression of the ear over time, from its formation to the mature structure. The ear is the sense organ in vertebrates that is specialized for the detection of sound, and the maintenance of balance. Includes the outer ear and middle ear, which collect and transmit sound waves; and the inner ear, which contains the organs of balance and (except in fish) hearing. Also includes the pinna, the visible part of the outer ear, present in some mammals.

Genes annotated directly (1):
- Hmx3 (H6 family homeobox 3): involved in, IEA; ISO

Genes annotated directly: acts upstream of or within, ISO (13):
Bcl2l11, Dlx5, Prkra, Blvra, A2ml1, Ddr1, Rdh10, Fgfr1, Spag6l, Bmp5, Tcf15, Bcl2, Gsc

Genes annotated directly: involved in, ISO (4):
Ece1, Nfix, Stra6, Gata3

Further genes annotated to more specific terms (265):
Cdkn1b, Cys1, Ccm2, Ift27, Hoxa2, Slitrk6, Fzd3, Bdnf, RT1-DMa, Atp8b1, Otx1, Lgr5, Epha4, Neurog1, Bmp2, Bmp4, Dlx6, Col2a1, Fgf8, Mcoln3, Nectin1, Chrna9, Tmc1, Ntrk3, Bloc1s5,
Cxcl14, Opa1, Zeb1, Lrp10, Ptprq, C1qb, C1qtnf5, Hey2, Gjb6, Tifab, Gsdme, Slc4a7, Nherf1, Efna2, Grxcr2, Pi4kb, Aldh1a3, Foxg1, Dvl1, Nr4a3, Bmper, Sparc, Slc30a4, Pdgfra, Wdpcp,
Osr2, Tbx1, Naglu, Gli3, Slc44a4, Ankrd24, Osr1, Msx1, Wnt1, Rpgrip1l, Grhl3, Atg5, Ptk7, Plppr4, Ptpn11, Clic5, Pjvk, Myo3b, Mcm2, Cthrc1, Rplp1, Ift88, Clrn2, Chd7, Ttc8,
Six2, Ednra, Hoxa13, Kcnq4, Adgrv1, Elmod3, Wdr19, Mks1, Celsr1, Hey1, Dvl3, Otof, Gli2, Ntn1, Six4, Dicer1, Tecta, Pls1, Psap, Triobp, Gfi1, Fgf10, Atp6v1b1, Frem2, Tshr,
Otogl, Sdc4, Wnt5a, Myo7a, Pcdh15, Hesx1, Abr, Jag2, Vangl2, Shh, Otog, Tbx2, Igfbp7, Tgfb2, Whrn, Bloc1s6, Lrig3, Rac1, Nog, Ush2a, Oc90, Rest, Col11a1, Get1, Sobp,
RT1-A2, Atp8a2, Anp32b, Tfap2a, Ror1, Kcnk2, Prox1, Cecr2, Hes1, Fgfr2, Adam10, Foxi1, Slc25a27, Atg4b, Nox3, Nherf2, Frzb, Pdgfa, Cdh1, Dll1, Otx2, Ush1c, Sod1, Maf, Nipbl,
Mapk1, Myo6, Otop1, Spry2, Otol1, Igf1, Myc, Ap3d1, Mnda, Enpp1, Pdgfrb, Hoxa1, Pou4f3, Cdh23, Lhx3, Insig1, Stox1, Prrx2, Pafah1b1, Kcnq1, Trip11, Pax8, Mafb, Gata2, Wnt3a,
Myo3a, Tbx18, Eya1, Esrrb, Nectin3, Nkx3-2, Neurod1, Hmx2, Fgf20, Zic3, Tcap, Tmie, Edn1, Ift20, Ephb2, Tprn, Pdzd7, Fzd6, Gabrb3, Rpl38, Strc, Rbpj, Fgf3, Kcnma1, Notch1,
Tsku, Gabra5, Fat4, Sox9, Myo15a, Diaph3, Mapk3, Hpn, Ttc39c, Pvalb, Ocm, Dvl2, Eya4, Hpca, Sox2, Duox2, Pls3, Alms1, Pou3f4, Cebpd, Bcr, Fgf9, Insig2, Calb1, Ripor2,
Tgfb3, Cux1, Hes5, Atoh1, Phox2b, Pax2, Prrx1, LOC100360522, Ror2, Dchs1, Fgfr3, Atp2b2, Gbx2, Slc17a8, Tbx3, Minar2, Itga8, Kcnk3, Kif3a, Mapkapk2, Gas1, Slc26a5, Tshz1, Fzd2, Ccna2,
Tgfb1, Grxcr1, Mir96, Lrig1, Gabrb2, Clrn1, Lin7a, Six1, Mpv17, Gjb2, Musk, Lhfpl5, Jag1, Ush1g, Scrib

Identifier: GO:0043583
Synonyms: hearing organ development
Parent terms: is a sensory organ development
Child terms with annotated genes: ear morphogenesis (152); inner ear development (251)
